Streptomyces kanamyceticus: curated Gene Ontology annotations
Source: UniProt-GOA
Evidence codes: IDA direct assay

2-oxoglutarate-dependent dioxygenase activity (molecular function, GO:0016706)
- kanJ (Kanamycin B dioxygenase): enables, IDA PMID:22374809

hexosyltransferase activity (molecular function, GO:0016758)
- kanF (2-deoxystreptamine glucosyltransferase): enables, IDA PMID:21983602
- kanE (Alpha-D-kanosaminyltransferase): enables, IDA PMID:21983602

oxidoreductase activity, acting on the CH-OH group of donors, NAD or NADP as acceptor (molecular function, GO:0016616)
- kanK (2'-dehydrokanamycin reductase): enables, IDA PMID:22374809

transaminase activity (molecular function, GO:0008483)
- kacL (2'-deamino-2'-hydroxyneamine transaminase): enables, IDA PMID:19219581; enables, IDA PMID:21983602

kanamycin biosynthetic process (biological process, GO:1901133)
- kanF: involved in, IDA PMID:21983602
- kanE: involved in, IDA PMID:21983602
- kanJ: involved in, IDA PMID:22374809
- kanK: involved in, IDA PMID:22374809
- kacL: involved in, IDA PMID:19219581; involved in, IDA PMID:21983602
